Gene set: ATP1B4
Species: Homo sapiens
Database: Enrichr library BioPlex 2017
Set type: proteins that physically interact with the named protein or belong to its complex
Resource: http://bioplex.hms.harvard.edu/

Genes (18):
ATP1A4, BTN2A2, CNTNAP3, EMC1, ENTPD7, FCGRT, GAS6, ITGA7, JAG2, OAF, PGAP6, RTN2, SPPL2B, TGFBR3, TMEM59L, TMEM67, TMX4, TXNDC15
